Organism: Homo sapiens
Source: miEAA, NPInter mature

microRNAs (59):
hsa-miR-299-3p hsa-miR-655-3p hsa-miR-586 hsa-miR-224-3p hsa-miR-568 hsa-miR-3176 hsa-miR-4458 hsa-miR-196a-3p hsa-miR-338-3p hsa-miR-591 hsa-miR-298 hsa-miR-532-3p hsa-miR-206 hsa-miR-518b hsa-miR-30d-3p hsa-miR-4282 hsa-miR-3158-3p hsa-miR-369-3p hsa-miR-3529-5p hsa-miR-1245a hsa-miR-4311 hsa-miR-379-3p hsa-miR-205-3p hsa-miR-613 hsa-miR-552-3p
hsa-miR-518d-3p hsa-miR-1183 hsa-miR-567 hsa-miR-30a-3p hsa-miR-493-3p hsa-miR-512-3p hsa-miR-513a-3p hsa-miR-380-3p hsa-miR-3133 hsa-miR-4264 hsa-miR-622 hsa-miR-383-5p hsa-miR-518a-3p hsa-miR-4500 hsa-miR-518c-3p hsa-miR-518f-3p hsa-miR-3121-3p hsa-miR-495-3p hsa-miR-98-5p hsa-miR-3159 hsa-miR-126-3p hsa-miR-377-3p hsa-miR-1226-3p hsa-miR-3163 hsa-miR-30e-3p
hsa-miR-1-3p hsa-miR-32-3p hsa-miR-96-3p hsa-miR-634 hsa-miR-146b-3p hsa-miR-21-3p hsa-miR-2115-3p hsa-miR-374a-3p hsa-miR-576-3p

microRNA set: C5orf51
